Set: Illuminating the Druggable Genome (IDG) Pharos Dark Kinases Genes (27 genes, 4/29/20)
Species: Homo sapiens
Database: Enrichr library Enrichr Users Contributed Lists 2020
Set type: gene lists contributed by users
Resource: https://maayanlab.cloud/Enrichr

Genes (28):
CSNK2A1, NME2, PANK4, PRKX, CSNK2A3, CDKL4, ALPK3, RPS6KL1, PDIK1L, PRKY, SBK2, PSKH1, PDPK1, NME2P1, PRPS1L1, ADCK5, STK36, PAN3, ADCK1, STKLD1, UCKL1, RPS6KC1, PDPK2P, NRBP2, TSSK3,
NME1-NME2, NRK, SCYL3
